Disease: holocarboxylase synthetase deficiency
Species: Drosophila melanogaster
Database: Alliance of Genome Resources disease annotations
Description: A multiple carboxylase deficiency that involves a deficiency in holocarboxylase synthetase.
Identifier: DOID:859
Synonyms: biotin-(propionyl-CoA-carboxylase) ligase deficiency; Early Onset Biotin Responsive Multiple Carboxylase Deficiency; Early Onset Combined Carboxylase Deficiency; HLCS Deficiencies; HLCS Deficiency; Holocarboxylase Synthetase Deficiencies
Parent terms: is a multiple carboxylase deficiency
Evidence codes: IEA electronic annotation

Associated genes (1):
- Hcs (Holocarboxylase synthetase): implicated via orthology, IEA based on HLCS (Hsa)
